Organism: Homo sapiens
Source: miEAA, GO Annotations indirect mature

microRNAs (1005):
hsa-miR-1296-5p, hsa-miR-6875-3p, hsa-miR-6769b-5p, hsa-miR-186-5p, hsa-miR-7159-5p, hsa-miR-1260b, hsa-miR-493-5p, hsa-miR-2052, hsa-miR-329-5p, hsa-let-7f-2-3p, hsa-miR-129-1-3p, hsa-miR-6720-5p, hsa-miR-4696, hsa-miR-3613-3p, hsa-miR-18b-5p, hsa-miR-3184-3p, hsa-miR-517-5p, hsa-miR-548x-3p, hsa-miR-6766-3p, hsa-miR-6873-3p, hsa-miR-6809-5p, hsa-miR-6845-5p, hsa-miR-6844, hsa-miR-1304-5p, hsa-miR-3167,
hsa-miR-4645-3p, hsa-miR-661, hsa-miR-1185-2-3p, hsa-miR-5000-5p, hsa-miR-6878-5p, hsa-miR-3169, hsa-miR-5004-5p, hsa-miR-5003-3p, hsa-miR-6730-5p, hsa-miR-6808-5p, hsa-miR-196b-5p, hsa-miR-376a-3p, hsa-miR-1271-5p, hsa-miR-3689d, hsa-miR-1299, hsa-miR-507, hsa-miR-19b-2-5p, hsa-miR-4738-3p, hsa-miR-6791-5p, hsa-miR-519a-5p, hsa-miR-4445-5p, hsa-miR-15b-5p, hsa-miR-3940-3p, hsa-miR-495-3p, hsa-miR-6835-5p,
hsa-miR-6831-3p, hsa-miR-520f-3p, hsa-let-7g-5p, hsa-miR-1343-5p, hsa-miR-6756-5p, hsa-miR-5010-3p, hsa-miR-6825-5p, hsa-miR-3913-5p, hsa-miR-26a-5p, hsa-miR-887-5p, hsa-miR-1273h-5p, hsa-miR-4458, hsa-miR-6807-3p, hsa-miR-200b-3p, hsa-miR-519b-5p, hsa-miR-617, hsa-miR-125a-5p, hsa-miR-548ap-5p, hsa-miR-607, hsa-miR-6840-3p, hsa-miR-543, hsa-miR-3065-3p, hsa-let-7f-5p, hsa-miR-192-5p, hsa-miR-548ac,
hsa-miR-6766-5p, hsa-miR-4259, hsa-miR-5590-3p, hsa-miR-3123, hsa-miR-6768-5p, hsa-miR-513c-5p, hsa-miR-548a-5p, hsa-miR-1292-5p, hsa-miR-519b-3p, hsa-miR-3202, hsa-miR-4710, hsa-miR-4783-5p, hsa-miR-215-3p, hsa-miR-552-3p, hsa-miR-219a-5p, hsa-miR-548m, hsa-miR-523-5p, hsa-miR-3133, hsa-miR-6855-5p, hsa-miR-5187-5p, hsa-miR-6813-3p, hsa-miR-9-3p, hsa-miR-19b-1-5p, hsa-miR-222-3p, hsa-miR-4691-5p,
hsa-miR-18a-5p, hsa-miR-548ad-5p, hsa-miR-425-3p, hsa-miR-6715b-3p, hsa-miR-7155-5p, hsa-miR-4451, hsa-miR-135a-5p, hsa-miR-27a-3p, hsa-miR-4438, hsa-miR-519d-3p, hsa-miR-138-1-3p, hsa-miR-1266-3p, hsa-miR-627-3p, hsa-miR-499a-5p, hsa-miR-450a-1-3p, hsa-miR-135b-5p, hsa-miR-148b-3p, hsa-miR-191-5p, hsa-miR-4720-3p, hsa-miR-320b, hsa-miR-548at-3p, hsa-miR-361-5p, hsa-miR-514b-5p, hsa-miR-4759, hsa-miR-6732-5p,
hsa-miR-766-3p, hsa-miR-6502-3p, hsa-miR-8054, hsa-miR-663b, hsa-miR-548a-3p, hsa-miR-3666, hsa-miR-140-3p, hsa-miR-6769b-3p, hsa-miR-122-5p, hsa-miR-4684-5p, hsa-miR-4499, hsa-miR-129-5p, hsa-miR-9-5p, hsa-miR-6752-5p, hsa-miR-3117-3p, hsa-miR-432-5p, hsa-miR-4635, hsa-miR-920, hsa-miR-7156-3p, hsa-miR-34a-5p, hsa-miR-3978, hsa-miR-1305, hsa-miR-615-5p, hsa-miR-29c-3p, hsa-miR-30c-1-3p,
hsa-miR-3179, hsa-miR-208b-5p, hsa-miR-373-3p, hsa-miR-1284, hsa-miR-1202, hsa-miR-6821-3p, hsa-miR-6795-3p, hsa-miR-6124, hsa-miR-6872-3p, hsa-miR-7852-3p, hsa-miR-3185, hsa-miR-518c-5p, hsa-miR-4698, hsa-miR-25-3p, hsa-miR-4511, hsa-miR-6893-3p, hsa-miR-372-5p, hsa-miR-1249-5p, hsa-miR-5681b, hsa-miR-504-3p, hsa-miR-5006-3p, hsa-miR-3199, hsa-miR-130b-5p, hsa-miR-6870-3p, hsa-miR-1470,
hsa-miR-3174, hsa-miR-940, hsa-miR-5584-3p, hsa-miR-548c-3p, hsa-miR-769-5p, hsa-miR-548ar-3p, hsa-miR-2110, hsa-miR-550a-5p, hsa-miR-597-5p, hsa-miR-28-5p, hsa-miR-3681-5p, hsa-miR-656-5p, hsa-miR-20b-5p, hsa-miR-519c-3p, hsa-miR-29b-3p, hsa-miR-6502-5p, hsa-miR-515-5p, hsa-miR-4804-3p, hsa-miR-1226-3p, hsa-miR-4790-3p, hsa-miR-3175, hsa-miR-149-3p, hsa-miR-182-5p, hsa-miR-6813-5p, hsa-miR-26b-5p,
hsa-miR-4763-3p, hsa-miR-548c-5p, hsa-miR-890, hsa-miR-4477a, hsa-miR-4781-3p, hsa-miR-98-5p, hsa-miR-4712-5p, hsa-miR-130b-3p, hsa-miR-6803-5p, hsa-miR-4786-5p, hsa-miR-7847-3p, hsa-miR-5008-5p, hsa-miR-4279, hsa-miR-1292-3p, hsa-miR-197-3p, hsa-miR-32-3p, hsa-miR-4472, hsa-miR-145-5p, hsa-miR-210-3p, hsa-miR-6753-5p, hsa-miR-4429, hsa-miR-6856-3p, hsa-miR-6751-5p, hsa-miR-935, hsa-miR-770-5p,
hsa-miR-100-5p, hsa-miR-3125, hsa-miR-452-5p, hsa-miR-526b-3p, hsa-miR-149-5p, hsa-miR-3668, hsa-miR-6768-3p, hsa-miR-223-3p, hsa-miR-6880-5p, hsa-miR-6516-5p, hsa-miR-4468, hsa-miR-6799-5p, hsa-miR-7851-3p, hsa-miR-92b-3p, hsa-miR-4481, hsa-miR-455-3p, hsa-miR-221-3p, hsa-miR-211-3p, hsa-miR-3154, hsa-miR-589-3p, hsa-miR-4269, hsa-miR-199a-5p, hsa-miR-17-5p, hsa-miR-548b-5p, hsa-miR-3616-5p,
hsa-miR-6741-5p, hsa-miR-6852-5p, hsa-miR-4731-5p, hsa-miR-548ay-3p, hsa-miR-4284, hsa-miR-373-5p, hsa-miR-6804-5p, hsa-miR-6881-3p, hsa-miR-138-5p, hsa-miR-4435, hsa-miR-181c-5p, hsa-miR-6790-3p, hsa-miR-1293, hsa-miR-1227-3p, hsa-miR-559, hsa-miR-675-3p, hsa-miR-19a-5p, hsa-miR-4753-3p, hsa-miR-4446-5p, hsa-miR-6742-3p, hsa-miR-548ao-3p, hsa-miR-30e-3p, hsa-miR-93-3p, hsa-miR-6747-5p, hsa-let-7a-2-3p,
hsa-miR-6715a-3p, hsa-miR-5591-3p, hsa-miR-4257, hsa-miR-4262, hsa-miR-4784, hsa-miR-181d-5p, hsa-miR-30a-3p, hsa-miR-4282, hsa-miR-608, hsa-miR-7110-3p, hsa-miR-542-3p, hsa-miR-3150b-3p, hsa-miR-8069, hsa-miR-3124-3p, hsa-miR-3671, hsa-miR-766-5p, hsa-miR-30b-3p, hsa-miR-346, hsa-miR-6090, hsa-miR-605-5p, hsa-miR-6514-3p, hsa-miR-5093, hsa-miR-34c-3p, hsa-miR-5193, hsa-miR-6787-3p,
hsa-miR-6864-5p, hsa-miR-490-5p, hsa-miR-548d-5p, hsa-miR-3161, hsa-miR-6884-3p, hsa-miR-3689a-3p, hsa-miR-3122, hsa-miR-29a-3p, hsa-miR-603, hsa-miR-3664-5p, hsa-miR-200c-3p, hsa-miR-130a-3p, hsa-miR-181b-5p, hsa-miR-5582-3p, hsa-miR-92a-3p, hsa-miR-592, hsa-miR-6757-3p, hsa-miR-4529-5p, hsa-miR-6133, hsa-miR-6737-5p, hsa-miR-4782-3p, hsa-miR-892b, hsa-miR-6890-5p, hsa-miR-1976, hsa-miR-4487,
hsa-miR-2277-3p, hsa-miR-4692, hsa-miR-4753-5p, hsa-miR-891a-3p, hsa-miR-217-5p, hsa-miR-186-3p, hsa-miR-372-3p, hsa-miR-548t-5p, hsa-miR-6770-5p, hsa-miR-513a-5p, hsa-miR-450b-5p, hsa-miR-6778-3p, hsa-miR-519a-3p, hsa-miR-128-1-5p, hsa-miR-548av-5p, hsa-miR-4733-5p, hsa-miR-33b-5p, hsa-miR-3165, hsa-miR-302a-3p, hsa-miR-5586-5p, hsa-miR-6757-5p, hsa-miR-802, hsa-miR-3126-5p, hsa-miR-518e-5p, hsa-let-7i-5p,
hsa-miR-520g-5p, hsa-miR-2113, hsa-miR-320d, hsa-miR-4422, hsa-miR-33a-5p, hsa-miR-374a-5p, hsa-miR-3191-5p, hsa-miR-6849-3p, hsa-miR-587, hsa-miR-3679-3p, hsa-miR-6865-5p, hsa-miR-944, hsa-miR-548s, hsa-miR-5703, hsa-miR-204-5p, hsa-miR-3160-3p, hsa-miR-939-5p, hsa-miR-548ah-5p, hsa-miR-30a-5p, hsa-miR-6815-5p, hsa-miR-764, hsa-miR-17-3p, hsa-miR-107, hsa-miR-6513-5p, hsa-miR-8064,
hsa-miR-2278, hsa-miR-518a-5p, hsa-miR-103a-3p, hsa-miR-142-3p, hsa-miR-8083, hsa-miR-548w, hsa-miR-3663-3p, hsa-miR-3195, hsa-miR-16-1-3p, hsa-miR-6736-5p, hsa-miR-384, hsa-miR-4290, hsa-miR-365a-5p, hsa-miR-3190-5p, hsa-miR-8485, hsa-miR-142-5p, hsa-let-7d-5p, hsa-miR-195-5p, hsa-miR-7108-5p, hsa-miR-132-5p, hsa-miR-548aq-5p, hsa-miR-219a-1-3p, hsa-miR-218-5p, hsa-miR-26a-1-3p, hsa-miR-19b-3p,
hsa-miR-3130-3p, hsa-miR-4726-3p, hsa-miR-6735-3p, hsa-miR-570-3p, hsa-miR-6826-3p, hsa-miR-4522, hsa-miR-4301, hsa-miR-3675-5p, hsa-miR-421, hsa-miR-4727-3p, hsa-miR-548aa, hsa-miR-183-5p, hsa-miR-6811-5p, hsa-miR-7114-5p, hsa-miR-4480, hsa-miR-6849-5p, hsa-miR-6126, hsa-let-7b-5p, hsa-miR-3529-3p, hsa-miR-19a-3p, hsa-miR-580-5p, hsa-miR-1909-3p, hsa-miR-7151-3p, hsa-miR-520g-3p, hsa-miR-4797-3p,
hsa-miR-4252, hsa-miR-6807-5p, hsa-miR-125b-5p, hsa-miR-1307-3p, hsa-miR-4533, hsa-miR-3672, hsa-miR-1250-3p, hsa-let-7g-3p, hsa-miR-302d-3p, hsa-miR-1911-3p, hsa-miR-6764-5p, hsa-miR-548bb-5p, hsa-miR-6515-5p, hsa-miR-411-5p, hsa-miR-139-3p, hsa-miR-6760-5p, hsa-miR-939-3p, hsa-miR-548t-3p, hsa-miR-424-5p, hsa-miR-5197-5p, hsa-miR-632, hsa-miR-7-2-3p, hsa-miR-4454, hsa-miR-941, hsa-miR-6769a-5p,
hsa-miR-664a-5p, hsa-miR-3646, hsa-miR-3192-5p, hsa-miR-3606-3p, hsa-miR-3688-3p, hsa-miR-548ab, hsa-miR-6888-5p, hsa-miR-30c-2-3p, hsa-miR-509-5p, hsa-miR-490-3p, hsa-miR-5706, hsa-miR-1184, hsa-miR-6868-3p, hsa-miR-558, hsa-miR-3140-3p, hsa-miR-6127, hsa-miR-208a-5p, hsa-miR-296-3p, hsa-miR-6865-3p, hsa-miR-6749-3p, hsa-miR-6748-3p, hsa-miR-24-3p, hsa-miR-4722-5p, hsa-miR-3611, hsa-miR-6877-3p,
hsa-miR-106a-5p, hsa-miR-6859-5p, hsa-miR-6767-3p, hsa-miR-505-3p, hsa-miR-367-3p, hsa-miR-1252-3p, hsa-miR-760, hsa-miR-1228-3p, hsa-miR-580-3p, hsa-miR-4732-5p, hsa-miR-26b-3p, hsa-miR-3183, hsa-miR-137-3p, hsa-miR-3713, hsa-miR-548am-3p, hsa-miR-524-5p, hsa-miR-185-5p, hsa-miR-362-3p, hsa-miR-6785-5p, hsa-miR-4671-5p, hsa-miR-4531, hsa-miR-4261, hsa-miR-4693-3p, hsa-miR-3972, hsa-miR-651-5p,
hsa-miR-106b-3p, hsa-miR-154-5p, hsa-miR-548ar-5p, hsa-miR-6891-5p, hsa-miR-6762-5p, hsa-miR-6883-5p, hsa-miR-4659b-3p, hsa-miR-4666b, hsa-miR-6721-5p, hsa-miR-5000-3p, hsa-miR-4676-5p, hsa-miR-548au-5p, hsa-miR-6835-3p, hsa-miR-211-5p, hsa-miR-623, hsa-miR-7110-5p, hsa-miR-484, hsa-miR-6847-3p, hsa-miR-653-5p, hsa-miR-93-5p, hsa-miR-633, hsa-miR-193a-3p, hsa-miR-2276-3p, hsa-miR-4742-5p, hsa-miR-324-5p,
hsa-miR-22-3p, hsa-miR-516b-5p, hsa-miR-370-3p, hsa-miR-3166, hsa-miR-6771-3p, hsa-miR-6857-5p, hsa-miR-3119, hsa-miR-146b-5p, hsa-miR-548i, hsa-miR-5591-5p, hsa-miR-92a-2-5p, hsa-miR-371b-5p, hsa-miR-4447, hsa-miR-206, hsa-miR-23a-3p, hsa-miR-1297, hsa-miR-329-3p, hsa-miR-892c-3p, hsa-miR-132-3p, hsa-miR-4766-5p, hsa-miR-518f-5p, hsa-miR-377-3p, hsa-miR-151a-3p, hsa-miR-216a-3p, hsa-miR-129-2-3p,
hsa-miR-4295, hsa-miR-767-5p, hsa-miR-3149, hsa-miR-335-3p, hsa-miR-6811-3p, hsa-miR-6165, hsa-miR-1270, hsa-miR-6499-3p, hsa-miR-4723-3p, hsa-miR-620, hsa-miR-575, hsa-miR-548j-3p, hsa-miR-3675-3p, hsa-miR-7854-3p, hsa-miR-548am-5p, hsa-miR-650, hsa-miR-31-5p, hsa-miR-573, hsa-miR-378b, hsa-miR-1185-1-3p, hsa-miR-1343-3p, hsa-miR-4267, hsa-miR-6842-5p, hsa-miR-6834-5p, hsa-miR-3934-5p,
hsa-miR-6819-3p, hsa-miR-4294, hsa-let-7c-5p, hsa-miR-548y, hsa-miR-223-5p, hsa-miR-1251-5p, hsa-miR-6832-3p, hsa-miR-4300, hsa-miR-4671-3p, hsa-miR-8060, hsa-miR-194-5p, hsa-miR-3926, hsa-miR-155-3p, hsa-let-7a-5p, hsa-miR-4659a-3p, hsa-miR-520e-3p, hsa-miR-520d-3p, hsa-miR-4772-3p, hsa-miR-8063, hsa-miR-1208, hsa-miR-376c-3p, hsa-miR-6130, hsa-miR-616-5p, hsa-miR-144-3p, hsa-miR-1323,
hsa-miR-6788-5p, hsa-miR-1-5p, hsa-miR-377-5p, hsa-miR-520c-3p, hsa-miR-5690, hsa-miR-548ae-5p, hsa-miR-3689b-3p, hsa-miR-5692a, hsa-miR-215-5p, hsa-miR-6780a-5p, hsa-miR-6780b-5p, hsa-miR-30c-5p, hsa-miR-5197-3p, hsa-miR-3938, hsa-miR-593-5p, hsa-miR-548n, hsa-miR-557, hsa-miR-4313, hsa-miR-584-3p, hsa-miR-10a-3p, hsa-miR-4271, hsa-miR-4735-5p, hsa-miR-1203, hsa-miR-6833-3p, hsa-miR-3609,
hsa-miR-506-5p, hsa-miR-4676-3p, hsa-miR-342-3p, hsa-miR-6501-3p, hsa-miR-374b-5p, hsa-miR-8087, hsa-miR-4516, hsa-miR-6858-3p, hsa-miR-4270, hsa-miR-519c-5p, hsa-miR-520b-3p, hsa-miR-4755-5p, hsa-miR-202-3p, hsa-miR-519e-5p, hsa-miR-143-3p, hsa-miR-527, hsa-miR-6746-5p, hsa-miR-214-5p, hsa-miR-548aj-3p, hsa-miR-155-5p, hsa-miR-508-5p, hsa-miR-3121-5p, hsa-miR-548az-3p, hsa-miR-4728-5p, hsa-miR-6771-5p,
hsa-miR-498-5p, hsa-miR-146a-5p, hsa-miR-491-5p, hsa-miR-124-3p, hsa-miR-16-5p, hsa-miR-6780a-3p, hsa-miR-4685-5p, hsa-miR-126-3p, hsa-miR-548h-5p, hsa-miR-4739, hsa-miR-522-5p, hsa-miR-505-5p, hsa-miR-1252-5p, hsa-miR-499b-3p, hsa-miR-4728-3p, hsa-miR-520c-5p, hsa-miR-7703, hsa-miR-520h, hsa-miR-6783-3p, hsa-miR-7-5p, hsa-miR-6847-5p, hsa-miR-4328, hsa-miR-541-5p, hsa-miR-4500, hsa-miR-1298-5p,
hsa-miR-4436a, hsa-miR-122-3p, hsa-miR-6779-5p, hsa-miR-4418, hsa-miR-4667-3p, hsa-miR-7846-3p, hsa-miR-876-5p, hsa-miR-4455, hsa-miR-3973, hsa-miR-5572, hsa-miR-4433b-3p, hsa-miR-6867-5p, hsa-miR-1290, hsa-miR-548j-5p, hsa-miR-1261, hsa-miR-5571-3p, hsa-miR-27b-3p, hsa-miR-548z, hsa-miR-574-5p, hsa-miR-548o-3p, hsa-let-7e-5p, hsa-miR-4778-3p, hsa-miR-1321, hsa-miR-6511b-5p, hsa-miR-4264,
hsa-miR-6887-3p, hsa-miR-10b-5p, hsa-miR-3162-3p, hsa-miR-548az-5p, hsa-miR-1271-3p, hsa-miR-4463, hsa-miR-654-3p, hsa-miR-214-3p, hsa-miR-1229-3p, hsa-miR-6085, hsa-miR-648, hsa-miR-513a-3p, hsa-miR-4712-3p, hsa-miR-134-3p, hsa-miR-6776-5p, hsa-miR-548ay-5p, hsa-miR-4428, hsa-miR-6869-5p, hsa-miR-199a-3p, hsa-miR-6797-5p, hsa-miR-15a-5p, hsa-miR-187-3p, hsa-miR-222-5p, hsa-miR-629-3p, hsa-miR-331-3p,
hsa-miR-526a-5p, hsa-miR-383-3p, hsa-miR-10a-5p, hsa-miR-4793-3p, hsa-miR-326, hsa-miR-212-3p, hsa-miR-548ap-3p, hsa-miR-3143, hsa-miR-96-5p, hsa-miR-6824-3p, hsa-miR-564, hsa-miR-4443, hsa-miR-485-5p, hsa-miR-106b-5p, hsa-miR-548ak, hsa-miR-5688, hsa-miR-3925-3p, hsa-miR-378a-5p, hsa-miR-4510, hsa-miR-7843-3p, hsa-miR-3925-5p, hsa-miR-4794, hsa-miR-4483, hsa-miR-518d-5p, hsa-miR-6516-3p,
hsa-miR-6812-5p, hsa-miR-6726-5p, hsa-miR-513c-3p, hsa-miR-4450, hsa-miR-4288, hsa-miR-652-3p, hsa-miR-548ae-3p, hsa-miR-548h-3p, hsa-miR-520a-3p, hsa-miR-6832-5p, hsa-miR-193b-3p, hsa-miR-3681-3p, hsa-miR-550a-3-5p, hsa-miR-548ah-3p, hsa-miR-429, hsa-miR-485-3p, hsa-miR-8071, hsa-miR-320c, hsa-miR-30b-5p, hsa-miR-320a-3p, hsa-miR-7977, hsa-miR-125a-3p, hsa-miR-5003-5p, hsa-miR-539-5p, hsa-miR-4433a-3p,
hsa-miR-6749-5p, hsa-miR-371a-5p, hsa-miR-1253, hsa-miR-20a-5p, hsa-miR-33b-3p, hsa-miR-208a-3p, hsa-miR-548as-3p, hsa-miR-3659, hsa-miR-660-3p, hsa-miR-942-5p, hsa-miR-1262, hsa-miR-7106-5p, hsa-miR-3177-5p, hsa-miR-363-3p, hsa-miR-302b-3p, hsa-miR-2861, hsa-miR-3148, hsa-miR-4537, hsa-miR-302e, hsa-miR-6086, hsa-miR-1301-5p, hsa-miR-6727-3p, hsa-miR-6755-3p, hsa-miR-4725-3p, hsa-miR-1286,
hsa-miR-642a-5p, hsa-miR-1227-5p, hsa-miR-335-5p, hsa-miR-548as-5p, hsa-miR-6716-5p, hsa-miR-5586-3p, hsa-miR-8052, hsa-miR-7975, hsa-miR-3714, hsa-miR-8085, hsa-miR-3667-3p, hsa-miR-4796-3p, hsa-miR-3680-3p, hsa-miR-1245b-3p, hsa-miR-6753-3p, hsa-miR-4441, hsa-miR-591, hsa-miR-6837-5p, hsa-miR-1910-5p, hsa-miR-2392, hsa-miR-590-3p, hsa-miR-365a-3p, hsa-miR-3685, hsa-miR-1825, hsa-miR-6731-5p,
hsa-miR-874-5p, hsa-miR-378a-3p, hsa-miR-30d-3p, hsa-miR-3919, hsa-miR-3662, hsa-miR-6764-3p, hsa-miR-520d-5p, hsa-miR-5006-5p, hsa-miR-7-1-3p, hsa-miR-499a-3p, hsa-miR-3529-5p, hsa-miR-20a-3p, hsa-miR-21-5p, hsa-miR-5186, hsa-miR-544a, hsa-miR-3689c, hsa-miR-6504-3p, hsa-miR-302c-3p, hsa-miR-4740-3p, hsa-miR-660-5p, hsa-miR-7111-3p, hsa-miR-205-3p, hsa-miR-4777-3p, hsa-miR-7109-3p, hsa-miR-599,
hsa-miR-423-5p, hsa-miR-4643, hsa-miR-4651, hsa-miR-340-5p, hsa-miR-7855-5p, hsa-miR-562, hsa-miR-550b-2-5p, hsa-miR-6512-3p, hsa-miR-4514, hsa-miR-4312, hsa-miR-586, hsa-miR-1301-3p, hsa-miR-6734-3p, hsa-miR-615-3p, hsa-miR-548k, hsa-miR-6715b-5p, hsa-miR-4650-3p, hsa-miR-6073, hsa-miR-32-5p, hsa-miR-4686, hsa-miR-2115-3p, hsa-miR-4768-5p, hsa-miR-330-5p, hsa-miR-1233-3p, hsa-miR-412-3p,
hsa-miR-508-3p, hsa-miR-512-5p, hsa-miR-3170, hsa-miR-423-3p, hsa-miR-506-3p, hsa-miR-3912-5p, hsa-let-7c-3p, hsa-miR-548aq-3p, hsa-miR-4999-3p, hsa-miR-4775, hsa-miR-6817-3p, hsa-miR-548bb-3p, hsa-miR-4761-5p, hsa-miR-4321, hsa-miR-892c-5p, hsa-miR-4776-3p, hsa-miR-1224-3p, hsa-miR-382-5p, hsa-miR-548g-3p, hsa-miR-196a-5p, hsa-miR-548l, hsa-miR-891b, hsa-miR-548e-3p, hsa-miR-6893-5p, hsa-miR-1264,
hsa-miR-504-5p, hsa-miR-6830-3p, hsa-miR-4292, hsa-miR-6748-5p, hsa-miR-298, hsa-miR-6851-5p, hsa-miR-181a-5p, hsa-miR-1-3p, hsa-miR-571, hsa-miR-4524a-3p, hsa-miR-4745-5p, hsa-miR-6763-5p, hsa-miR-5585-3p, hsa-miR-1244, hsa-miR-1296-3p, hsa-miR-4251, hsa-miR-539-3p, hsa-miR-153-3p, hsa-miR-128-3p, hsa-miR-3156-3p, hsa-miR-5011-3p, hsa-miR-548f-3p, hsa-miR-4722-3p, hsa-miR-4782-5p, hsa-miR-3187-3p,
hsa-miR-363-5p, hsa-miR-4717-5p, hsa-miR-3916, hsa-miR-301a-3p, hsa-miR-6809-3p, hsa-miR-5589-3p, hsa-miR-6722-3p, hsa-miR-4786-3p, hsa-miR-3941, hsa-miR-376b-5p, hsa-miR-6744-5p, hsa-miR-4756-5p, hsa-miR-92a-1-5p, hsa-miR-4694-3p, hsa-miR-6747-3p, hsa-miR-744-5p, hsa-miR-3150a-3p, hsa-miR-6878-3p, hsa-miR-4434, hsa-miR-200a-3p, hsa-miR-6857-3p, hsa-miR-874-3p, hsa-miR-4695-5p, hsa-miR-3173-3p, hsa-miR-6792-3p,
hsa-miR-3157-3p, hsa-miR-379-5p, hsa-miR-4795-5p, hsa-miR-6877-5p, hsa-miR-493-3p, hsa-miR-765, hsa-miR-1915-3p, hsa-miR-548o-5p, hsa-miR-4457, hsa-miR-6745, hsa-miR-4640-3p, hsa-miR-23b-3p, hsa-miR-1537-3p, hsa-miR-1207-5p, hsa-miR-376c-5p, hsa-miR-6774-5p, hsa-miR-128-2-5p, hsa-miR-4666a-5p, hsa-miR-4277, hsa-miR-6875-5p, hsa-miR-6827-5p, hsa-miR-609, hsa-miR-7515, hsa-miR-4668-5p, hsa-miR-6077,
hsa-miR-454-3p, hsa-miR-486-5p, hsa-miR-548d-3p, hsa-miR-7107-3p, hsa-miR-921, hsa-miR-3163, hsa-miR-6864-3p, hsa-miR-4709-3p, hsa-miR-659-3p, hsa-miR-5681a, hsa-miR-6754-5p, hsa-miR-181d-3p, hsa-miR-328-3p, hsa-miR-6819-5p, hsa-miR-509-3-5p, hsa-miR-212-5p, hsa-miR-873-5p, hsa-miR-365b-5p, hsa-miR-6868-5p, hsa-miR-339-3p, hsa-miR-6895-3p, hsa-miR-7704, hsa-miR-4325, hsa-miR-153-5p, hsa-miR-101-3p,
hsa-miR-651-3p, hsa-miR-301b-3p, hsa-miR-548e-5p, hsa-miR-4701-3p, hsa-miR-6129

microRNA set: nucleic acid binding (GO:0003676)
